abnormal tooth attrition
Mus musculus, Mouse Genome Informatics, Mammalian Phenotype annotations of single-gene genotypes

change in the physiologic wearing away of tooth structure as a result of abnormal tooth-to-tooth contact, as in mastication, occurring only on the occlusal, incisal, and proximal surfaces

Identifier: MP:0030459
Synonyms: abnormal dental attrition; abnormal occlusal tooth wear; abnormal occlusal wear
Parent terms: is a abnormal tooth wear

Genes whose perturbation gives this phenotype (7):
- Ambn (ameloblastin): Ambn<tm1Nid>/Ambn<tm1Nid> PMID:15583034
- Enam (enamelin): Enam<tm1.1Jcch>/Enam<tm1.1Jcch> PMID:18252720; Enam<tm1.1Jcch>/Enam<+> PMID:18252720
- Mast4 (microtubule associated serine/threonine kinase family member 4): Mast4<em1Sjkm>/Mast4<em1Sjkm> PMID:38945953
- Nectin1 (nectin cell adhesion molecule 1): Nectin1<tm1Mjd>/Nectin1<tm1Mjd> PMID:18703497
- Pax9 (paired box 9): Pax9<tm1Hpt>/Pax9<tm1Hpt> PMID:16236760; Pax9<tm1Hpt>/Pax9<tm1Rbal> PMID:16236760
- Ssu2 (ssu-2 homolog): Ssu2<tm1.1Xmx>/Ssu2<+> PMID:27680507; Ssu2<tm1.1Xmx>/Ssu2<tm1.1Xmx> PMID:27680507
- Tgfb1 (transforming growth factor, beta 1): Tgfb1<tm1(Tgfb3)Kul>/Tgfb1<tm1(Tgfb3)Kul> PMID:24056369
